Organism: Homo sapiens
Source: Harmonizome dataset HMDB Metabolites of Enzymes
Set type: metabolite
Association: protein-metabolite associations by manual literature curation
Measurement: association by literature curation

Genes (34):
- LIPA (lipase A, lysosomal acid type)
- CPT1A (carnitine palmitoyltransferase 1A)
- PNLIP (pancreatic lipase)
- MOGAT2 (monoacylglycerol O-acyltransferase 2)
- LIPF (lipase F, gastric type)
- CEL (carboxyl ester lipase)
- PLB1 (phospholipase B1)
- APOC3 (apolipoprotein C3)
- DGAT1 (diacylglycerol O-acyltransferase 1)
- LPL (lipoprotein lipase)
- SLC27A1 (solute carrier family 27 member 1)
- APOA4 (apolipoprotein A4)
- PNPLA4 (patatin like domain 4, phospholipase and triacylglycerol lipase)
- LIPC (lipase C, hepatic type)
- CPT2 (carnitine palmitoyltransferase 2)
- PNLIPRP1 (pancreatic lipase related protein 1)
- MTTP (microsomal triglyceride transfer protein)
- MGLL (monoglyceride lipase)
- APOA1 (apolipoprotein A1)
- APOB (apolipoprotein B)
- P4HB (prolyl 4-hydroxylase subunit beta)
- MOGAT3 (monoacylglycerol O-acyltransferase 3)
- DGAT2 (diacylglycerol O-acyltransferase 2)
- MOGAT1 (monoacylglycerol O-acyltransferase 1)
- LIPG (lipase G, endothelial type)
- CD36 (CD36 molecule (CD36 blood group))
- PNPLA3 (patatin like domain 3, 1-acylglycerol-3-phosphate O-acyltransferase)
- CETP (cholesteryl ester transfer protein)
- CPT1B (carnitine palmitoyltransferase 1B)
- APOA5 (apolipoprotein A5)
- LIPE (lipase E, hormone sensitive type)
- APOE (apolipoprotein E)
- PNLIPRP2 (pancreatic lipase related protein 2 (gene/pseudogene))
- CES1 (carboxylesterase 1)

Set: TG(18:3(6Z,9Z,12Z)/16:0/20:2n6)
Link: http://www.hmdb.ca/metabolites/HMDB52874
